Folate receptor alpha (FOLR1)
Therapeutic Target Database, successful target

Gene: FOLR1
Synonyms: Ovarian tumorassociated antigen MOv18; KB cells FBP; Folate receptor, adult; Folate receptor 1; FRalpha; FOLR1; Adult folatebinding protein
Class: Folate receptor
Function: Binds to folate and reduced folic acid derivatives and mediates delivery of 5-methyltetrahydrofolate and folate analogs into the interior of cells. Has high affinity for folate and folic acid analogs at neutral pH. Exposure to slightly acidic pHafter receptor endocytosis triggers a conformation change that strongly reduces its affinity for folates and mediates their release. Required for normal embryonic development and normal cell proliferation.

Drugs by highest clinical status
Approved: Pyrimethamine (modulator); Mirvetuximab soravtansine (antagonist)
Phase 3: EC20 (modulator); MK-8109 (modulator); Farletuzumab (modulator)
Phase 2: EC-145 (modulator); FolateImmune (modulator)
Phase 1/2: Talotrexin (antagonist); BMS-753493 (modulator)
Phase 1: EC0489 (modulator); IMGN-853 (inhibitor); STRO-002
